clathrin adaptor complex
Aspergillus nidulans FGSC A4, Gene Ontology annotations

A membrane coat adaptor complex that links clathrin to a membrane.

Identifier: GO:0030131
Parent terms: is a AP-type membrane coat adaptor complex; part of clathrin coat
Child terms with annotated genes: AP-1 adaptor complex (5); AP-2 adaptor complex (3)
Aspect: cellular component
Evidence codes: IEA electronic annotation

Genes annotated directly: part of, IEA (6):
- ANIA_00697 (uncharacterized protein)
- ANIA_00922 (coatomer subunit delta)
- ANIA_05641 (putative AP-3 adaptor complex subunit mu)
- ANIA_07016 (AP-2 complex subunit alpha)
- ANIA_07741 (AP-2 complex subunit mu)
- ANIA_08795 (AP-1 complex subunit mu)

Further genes annotated to more specific terms (5):
- ANIA_03029 (putative AP-1 adaptor complex subunit beta)
- ANIA_04207 (AP-1 complex subunit gamma)
- ANIA_05950 (putative AP-2 adaptor complex subunit beta)
- ANIA_07682 (AP-1 complex subunit sigma)
- aps2
